GO term: positive regulation of exocytosis
Species: Canis lupus familiaris
Database: Gene Ontology annotations
Description: Any process that activates or increases the frequency, rate or extent of exocytosis.
Identifier: GO:0045921
Synonyms: up regulation of exocytosis; up-regulation of exocytosis; upregulation of exocytosis
Parent terms: is a regulation of exocytosis; is a positive regulation of secretion by cell
Regulates: positively regulates exocytosis
Child terms with annotated genes: positive regulation of regulated secretory pathway (19); positive regulation of constitutive secretory pathway (1); positive regulation of exosomal secretion (8)
Aspect: biological process
Evidence codes: IBA biological aspect of ancestor; IEA electronic annotation

Genes annotated directly (1):
- A0A8I3Q5I0: involved in, IBA

Genes annotated directly: involved in, IBA; IEA (4):
- CADPS (calcium dependent secretion activator)
- CADPS2 (calcium dependent secretion activator 2)
- EXPH5 (exophilin 5)
- RAB27A (RAB27A, member RAS oncogene family)

Genes annotated directly: involved in, IEA (8):
FGG, MC5R, RUFY4, RAB5A, RAB9A, FGB, SYTL4, SNCA

Further genes annotated to more specific terms (26):
- A0A8I3NAH0
- ADORA3 (adenosine A3 receptor)
- ATP13A2 (ATPase cation transporting 13A2)
- CACNA1I (calcium voltage-gated channel subunit alpha1 I)
- CD177 (CD177 molecule)
- CHMP2A (charged multivesicular body protein 2A)
- DOC2B (double C2 domain beta)
- F2RL1 (F2R like trypsin receptor 1)
- FGR (FGR proto-oncogene, Src family tyrosine kinase)
- HGS (hepatocyte growth factor-regulated tyrosine kinase substrate)
- ITGAM (integrin subunit alpha M)
- LAMP1 (lysosomal associated membrane protein 1)
- NLGN1 (neuroligin 1)
- PLA2G3 (phospholipase A2 group III)
- RAB3A (RAB3A, member RAS oncogene family)
- RPH3A (rabphilin 3A)
- SCAMP5 (secretory carrier membrane protein 5)
- SDC1 (syndecan 1)
- SDC4 (syndecan 4)
- SNX4 (sorting nexin 4)
- SPHK2 (sphingosine kinase 2)
- STAM (signal transducing adaptor molecule)
- STX4 (syntaxin 4)
- TSG101 (tumor susceptibility 101)
- VPS4A (vacuolar protein sorting 4 homolog A)
- ZP3 (zona pellucida glycoprotein 3)
